hookless
Caenorhabditis elegans, WormBase phenotype annotations

Male animals lack a copulatory hook.

Identifier: WBPhenotype:0002463
Parent terms: is a hook development variant; is a anatomical phenotype

Genes whose perturbation gives this phenotype (2):
- lin-17 (Frizzled-4): (allele) WBPaper00045644
- lin-44 (Abnormal cell lineage protein 44): (allele) WBPaper00045644
